H02I12.5
Caenorhabditis elegans, WormEnrichr library PPI Hubs BioGRID 2018

Set type: interaction partners of the named gene

Genes (17):
cdc-14, ndus-8, anmt-2, spk-1, pdl-1, ZK131.11, sex-1, tbx-42, atz-1, mrt-2, pgm-2, Y39B6A.34, gad-1, thoc-2, hmg-4, arrd-13, nhr-111
